Organism: Homo sapiens
Source: Gene Ontology annotations
Aspect: molecular function
Evidence codes: EXP inferred from experiment; IEA electronic annotation

Genes annotated directly (1):
- DDO: enables, EXP PMID:25747990; EXP PMID:28629864; EXP PMID:29292239; EXP PMID:32553892; 1 more

GO term: D-glutamate oxidase activity
Catalysis of the reaction: D-glutamate + H2O + O2 = 2-oxoglutarate + H2O2 + NH4+.
Identifier: GO:0047821
Parent terms: is a D-amino-acid oxidase activity
